C-8 sterol isomerase activity
Candidozyma auris, Gene Ontology annotations

Catalysis of the reaction: fecosterol = episterol.

Identifier: GO:0000247
Synonyms: delta-8-delta-7 sterol isomerase activity
Parent terms: is a intramolecular oxidoreductase activity, transposing C=C bonds
Aspect: molecular function
Evidence codes: IEA electronic annotation

Genes annotated directly (1):
- CJI97_005027: enables, IEA
